Sorbitoldehydrogenase (SORD)
Therapeutic Target Database, literature-reported target

Gene: SORD
Synonyms: SORD; SDH; L-iditol2-dehydrogenase
Class: Short-chain dehydrogenases reductase
EC number: EC 1.1.1.-
Function: Convertssorbitol to fructose. Part of the polyol pathway that plays an important role in sperm physiology. May play a role in the sperm motility by providing an energetic source for sperm.

Drugs by highest clinical status
Investigative: CP-470,711 (inhibitor); Nicotinamide-Adenine-Dinucleotide (inhibitor)
